Gene set: hydrolase activity, acting on carbon-nitrogen (but not peptide) bonds, in cyclic amidines
Species: Homo sapiens
Database: Harmonizome dataset GO Molecular Function Annotations 2023
Description: Catalysis of the hydrolysis of any non-peptide carbon-nitrogen bond in a cyclic amidine, a compound of the form R-C(=NH)-NH2. (Gene Ontology, GO_0016814)
Link: http://amigo.geneontology.org/amigo/term/GO:0016814
Set type: molecular function
Association: gene-molecular function associations from curated gene annotations
Measurement: association by literature curation

Genes (18):
- ADA (adenosine deaminase)
- ADARB2 (adenosine deaminase RNA specific B2 (inactive))
- AICDA (activation induced cytidine deaminase)
- APOBEC1 (apolipoprotein B mRNA editing enzyme catalytic subunit 1)
- APOBEC2 (apolipoprotein B mRNA editing enzyme catalytic subunit 2)
- APOBEC3A (apolipoprotein B mRNA editing enzyme catalytic subunit 3A)
- APOBEC3B (apolipoprotein B mRNA editing enzyme catalytic subunit 3B)
- APOBEC3C (apolipoprotein B mRNA editing enzyme catalytic subunit 3C)
- APOBEC3D (apolipoprotein B mRNA editing enzyme catalytic subunit 3D)
- APOBEC3F (apolipoprotein B mRNA editing enzyme catalytic subunit 3F)
- APOBEC3G (apolipoprotein B mRNA editing enzyme catalytic subunit 3G)
- APOBEC3H (apolipoprotein B mRNA editing enzyme catalytic subunit 3H)
- CDA (cytidine deaminase)
- CDADC1 (cytidine and dCMP deaminase domain containing 1)
- LACC1 (laccase domain multifunctional purine nucleosidase 1)
- MAPDA (N6-Methyl-AMP deaminase)
- SLC25A16 (solute carrier family 25 member 16)
- TADA2A (transcriptional adaptor 2A)
